GO term: negative regulation of intracellular steroid hormone receptor signaling pathway
Species: Canis lupus familiaris
Database: Gene Ontology annotations
Description: Any process that stops, prevents, or reduces the frequency, rate or extent of the activity of any intracellular steroid hormone receptor signaling pathway.
Identifier: GO:0033144
Parent terms: is a regulation of intracellular steroid hormone receptor signaling pathway; is a negative regulation of intracellular signal transduction
Regulates: negatively regulates nuclear receptor-mediated steroid hormone signaling pathway
Child terms with annotated genes: negative regulation of intracellular estrogen receptor signaling pathway (8); negative regulation of androgen receptor signaling pathway (11); negative regulation of nuclear receptor-mediated glucocorticoid signaling pathway (5)
Aspect: biological process
Evidence codes: IEA electronic annotation

Genes annotated directly (1):
- CALR (calreticulin): involved in, IEA

Further genes annotated to more specific terms (23):
NCOR1, HEYL, CRY2, NCOR2, SFRP1, FOXH1, PHB1, TCF21, CNOT1, CRY1, BRCA1, TCF7L2, LBH, CNOT9, TP63, KANK2, ZNF366, PER1, CLOCK, PIAS2, CDK12, HDAC1, ZBTB7A
